Organism: Aspergillus nidulans FGSC A4
Source: Gene Ontology annotations
Aspect: molecular function
Evidence codes: IBA biological aspect of ancestor; IEA electronic annotation

Genes annotated directly (1):
- ANIA_05797: enables, IBA; IEA

GO term: inositol hexakisphosphate kinase activity
Catalysis of the reaction: ATP + 1D-myo-inositol hexakisphosphate = ADP + diphospho-1D-myo-inositol-pentakisphosphate. The isomeric configuration of diphospho-1D-myo-inositol-pentakisphosphate (PP-IP5) is unknown.
Identifier: GO:0000828
Synonyms: IP6 kinase
Parent terms: is a phosphotransferase activity, phosphate group as acceptor; is a inositol phosphate kinase activity
Child terms with annotated genes: inositol hexakisphosphate 4-kinase activity (1); inositol hexakisphosphate 6-kinase activity (1); inositol hexakisphosphate 1-kinase activity (1); inositol hexakisphosphate 3-kinase activity (1)
